GO term: positive regulation of ubiquinone biosynthetic process
Species: Gallus gallus
Database: Gene Ontology annotations
Description: Any process that activates or increases the frequency, rate or extent of ubiquinone biosynthetic process.
Identifier: GO:1904775
Synonyms: positive regulation of coenzyme Q biosynthesis; positive regulation of coenzyme Q biosynthetic process; positive regulation of ubiquinone anabolism; positive regulation of ubiquinone biosynthesis; positive regulation of ubiquinone formation; positive regulation of ubiquinone synthesis
Parent terms: is a positive regulation of biosynthetic process; is a regulation of ubiquinone biosynthetic process; is a positive regulation of small molecule metabolic process
Regulates: positively regulates ubiquinone biosynthetic process
Aspect: biological process
Evidence codes: IEA electronic annotation

Genes annotated directly (1):
- PPTC7 (PTC7 protein phosphatase homolog): involved in, IEA
